Organism: Homo sapiens
Source: Rat Genome Database disease ontology annotations
Evidence codes: EXP inferred from experiment; IAGP association of genotype and phenotype; ISO sequence orthology

Genes annotated directly (46):
- ADRA2A (adrenoceptor alpha 2A): ISO PMID:9105684
- AGO2 (argonaute RISC catalytic component 2): ISO PMID:23927484
- ARC (activity regulated cytoskeleton associated protein): ameliorates, ISO PMID:21549764; ISO PMID:25746394
- BAX (BCL2 associated X, apoptosis regulator): treatment, ISO PMID:24906198
- BCL2 (BCL2 apoptosis regulator): treatment, ISO PMID:24906198
- BDNF (brain derived neurotrophic factor): ISO PMID:28940732; ISO PMID:32428531; ISO PMID:32860885 | treatment, ISO PMID:21872672; ISO PMID:27461790; ISO PMID:32323150
- CARTPT (CART prepropeptide): ISO PMID:26955782
- CNR1 (cannabinoid receptor 1): treatment, ISO PMID:27461790
- COMT (catechol-O-methyltransferase): susceptibility, IAGP PMID:30211780
- CREB1 (cAMP responsive element binding protein 1): EXP from CTD PMID:11717377; ISO PMID:19052216; ISO PMID:19108758; 4 more | treatment, ISO PMID:18772347; ISO PMID:26313266; ISO PMID:27053349; 3 more
- DBI (diazepam binding inhibitor, acyl-CoA binding protein): ISO PMID:15950760
- DLG4 (discs large MAGUK scaffold protein 4): treatment, ISO PMID:20938337
- DRD2 (dopamine receptor D2): ISO PMID:18276072
- FADD (Fas associated via death domain): severity, ISO PMID:21088039
- FOS (Fos proto-oncogene, AP-1 transcription factor subunit): ISO PMID:12225868 | treatment, ISO PMID:10998122; ISO PMID:27053349
- FOSB (FosB proto-oncogene, AP-1 transcription factor subunit): ISO PMID:19324071; ISO PMID:33592274 | ameliorates, ISO PMID:23185589 | treatment, ISO PMID:17331503; ISO PMID:30632088; ISO PMID:31442272
- GAD1 (glutamate decarboxylase 1): ISO PMID:15673448
- GRIA1 (glutamate ionotropic receptor AMPA type subunit 1): EXP from CTD PMID:11404432; ISO PMID:15287884; ISO PMID:22072679; 4 more | exacerbates, ISO PMID:31863796 | treatment, ISO PMID:16775132; ISO PMID:32717192; ISO PMID:34390773
- GRIA2 (glutamate ionotropic receptor AMPA type subunit 2): ISO PMID:37190555
- GRIN1 (glutamate ionotropic receptor NMDA type subunit 1): treatment, ISO PMID:20938337; ISO PMID:30632088
- GRIN2A (glutamate ionotropic receptor NMDA type subunit 2A): EXP from CTD PMID:12878694
- GRIN2B (glutamate ionotropic receptor NMDA type subunit 2B): treatment, ISO PMID:20938337
- GRM5 (glutamate metabotropic receptor 5): ameliorates, ISO PMID:22129842
- HTR1B (5-hydroxytryptamine receptor 1B): treatment, ISO PMID:35447543
- HTR2A (5-hydroxytryptamine receptor 2A): ISO PMID:28082900
- MAPK1 (mitogen-activated protein kinase 1): ISO PMID:19052216; ISO PMID:29024786 | treatment, ISO PMID:18772347; ISO PMID:27461790; ISO PMID:33609567
- MAPK3 (mitogen-activated protein kinase 3): ISO PMID:19052216; ISO PMID:29024786 | treatment, ISO PMID:18772347; ISO PMID:27461790; ISO PMID:33609567
- MC4R (melanocortin 4 receptor): ISO PMID:8794897
- MMP9 (matrix metallopeptidase 9): EXP from CTD PMID:20519536
- NCAM1 (neural cell adhesion molecule 1): ISO PMID:15673448
- NGF (nerve growth factor): ISO PMID:22871918
- NOS1 (nitric oxide synthase 1): EXP from CTD PMID:17989510
- NPS (neuropeptide S): ISO PMID:23684726
- NPSR1 (neuropeptide S receptor 1): ISO PMID:23684726
- NR3C1 (nuclear receptor subfamily 3 group C member 1): treatment, ISO PMID:27618384
- NR3C2 (nuclear receptor subfamily 3 group C member 2): treatment, ISO PMID:22304485
- NTRK2 (neurotrophic receptor tyrosine kinase 2): ISO PMID:28940732; ISO PMID:32860885 | treatment, ISO PMID:32323150
- OPRL1 (opioid related nociceptin receptor 1): EXP from CTD PMID:11027224
- OPRM1 (opioid receptor mu 1): EXP from CTD PMID:3720824
- PDYN (prodynorphin): treatment, ISO PMID:15976090
- PNOC (prepronociceptin): ISO PMID:10224316; ISO PMID:10980274; ISO PMID:11498977
- POMC (proopiomelanocortin): ISO PMID:6268419; ISO PMID:8883945
- RACK1 (receptor for activated C kinase 1): ISO PMID:19341783
- RGS11 (regulator of G protein signaling 11): treatment, ISO PMID:15199376
- RGS6 (regulator of G protein signaling 6): treatment, ISO PMID:15199376
- RGS7 (regulator of G protein signaling 7): treatment, ISO PMID:15199376

Disease: morphine dependence
An opiate dependence that involves the continued use of morphine despite despite problems related to use of the substance.
Identifier: DOID:2560
Synonyms: morphine abuse; morphine addiction
Parent terms: is a opiate dependence
